# telencephalon (part 8 of 8)

Organism: Mus musculus
Source: Alliance of Genome Resources curated wild-type expression
Aspect: anatomical structure
Further genes annotated only to more specific terms: 4878

Genes expressed here, continued:
- Hip1: (TS25, RNA in situ) PMID:14651920; (TS27, RNA in situ) PMID:14651920; 1 more
- Phgdh: (TS22, RNA in situ) PMID:14681479
- Igfbp2: (TS19, RNA in situ) PMID:16602821
- Col20a1: (TS19, RNA in situ) PMID:16602821
- Sufu: (TS19, RNA in situ) PMID:16602821; (TS18, RNA in situ) PMID:10920228
- BC005537: (TS19, RNA in situ) PMID:16602821
- Hsd17b4: (TS22, RNA in situ) PMID:14681479
- Bcl6 (B cell leukemia/lymphoma 6): (TS19, RNA in situ) PMID:16602821; (TS24, RT-PCR) PMID:15142957
- Scg3 (secretogranin III): (TS23, RNA in situ) PMID:21267068
- Auts2: (TS22, RNA in situ) PMID:14681479
- Ferd3l: (TS23, RT-PCR) PMID:11472856
- Cst3: (TS22, RNA in situ) PMID:15509901; (TS24, RNA in situ) PMID:15509901; 2 more
- Gata1: (TS22, RNA in situ) PMID:14681479
- Rps6ka3: (TS19, RNA in situ) PMID:16602821
- Hmx2: (TS17, RNA in situ) PMID:11091080
- Hip1r: (TS21, RNA in situ) PMID:24712472
- Hdac1 (histone deacetylase 1): (TS21, immunohistochemistry) PMID:18651664; (TS16, RNA in situ) PMID:20979029; 4 more
- Socs2: (TS20, RNA in situ) PMID:10867663
- Cat: (TS22, RNA in situ) PMID:14681479
- Mgst1: (TS22, RNA in situ) PMID:14681479
- Gstm7: (TS19, RNA in situ) PMID:16602821; (TS22, RNA in situ) PMID:14681479
- Mettl22: (TS19, RNA in situ) PMID:16602821
- Fmn2: (TS16, RNA in situ) PMID:10781961; (TS22, RNA in situ) PMID:15053972; 1 more
- Nbr1: (TS19, RNA in situ) PMID:16602821
- Etv5: (TS19, RNA in situ) PMID:16602821; (TS17, RNA in situ) PMID:15618518; 1 more
- Thap6: (TS19, RNA in situ) PMID:16602821
- Ptprt: (TS22, RNA in situ) PMID:14681479
- Tpp1: (TS19, RNA in situ) PMID:16602821; (TS28, RT-PCR); 1 more
- Mirlet7b: (TS19, RT-PCR) PMID:31653921
- Ak3: (TS22, RNA in situ) PMID:14681479
- Lrrc14: (TS18, RNA in situ) PMID:19720120; (TS26, RNA in situ) PMID:19720120
- Idi1: (TS22, RNA in situ) PMID:14681479
- Rad9a: (TS16, RT-PCR) PMID:34746147
- Mcm2: (TS20, RNA in situ) PMID:21194568; (TS17, RNA in situ) PMID:20059953; 3 more
- Evx2: (TS19, RNA in situ) PMID:16602821
- Gsn (gelsolin): (TS22, RNA in situ) PMID:14681479; (TS19, RNA in situ) PMID:16602821
- Park7: (TS19, RNA in situ) PMID:16602821
- Otp (orthopedia homeobox): (TS20, RNA in situ) PMID:7913821; (TS25, RNA in situ) PMID:7913821; 1 more
- Mgat2: (TS22, RNA in situ) PMID:14681479
- Sox9: (TS15, RNA in situ) PMID:20059953; (TS28, western) PMID:24155239; 9 more
- Maz: (TS22, RNA in situ) PMID:14681479
- Omp: (TS19, RNA in situ) PMID:16602821
- Tmod1: (TS24, RNA in situ) PMID:7851652; (TS23, RNA in situ) PMID:7851652
- Grm8: (TS19, RNA in situ) PMID:16602821; (TS24, RNA in situ) PMID:7722646
- Clstn1: (TS19, RNA in situ) PMID:16602821
- Inhbb: (TS20, RNA in situ) PMID:7821227; (TS18, RNA in situ) PMID:7821227
- Notch2 (notch 2): (TS19, RNA in situ) PMID:16602821; (TS23, RNA in situ) PMID:7918097
- Insm2: (TS19, RNA in situ) PMID:16602821; (TS20, RNA in situ) PMID:34170322
- Ppp2r1a: (TS19, RNA in situ) PMID:20059953; (TS15, RNA in situ) PMID:20059953; 2 more
- Tph1: (TS19, RNA in situ) PMID:16602821
- Axin2: (TS21, RNA in situ) PMID:24952961; (TS20, RNA in situ) PMID:19036983; 2 more
- Mafb: (TS22, RNA in situ) PMID:14681479
- Mki67: (TS25, immunohistochemistry) PMID:35253855; (TS16, RT-PCR) PMID:34746147; 15 more
- Aldh18a1 (aldehyde dehydrogenase 18 family, member A1): (TS22, RNA in situ) PMID:14681479
- Anxa2: (TS21, RNA in situ) PMID:14651920; (TS27, RNA in situ) PMID:14651920; 2 more
- Ipo9: (TS23, immunohistochemistry) PMID:23605716; (TS19, immunohistochemistry) PMID:23605716; 3 more
- Adipor2: (TS28, knock-in reporter)
- Cntfr: (TS19, RNA in situ) PMID:16602821
- Slc2a1: (TS17, immunohistochemistry) PMID:7656423; (TS20, immunohistochemistry) PMID:7656423; 1 more
- Celf2: (TS19, RNA in situ) PMID:16602821; (TS21, RNA in situ) PMID:15328020
- Slbp: (TS28, RT-PCR) PMID:26159997
- Gtf2h2: (TS22, RNA in situ) PMID:14681479
- Prmt2: (TS22, RNA in situ) PMID:14681479
- Ca14: (TS22, RNA in situ) PMID:14681479
- Bclaf1: (TS19, RNA in situ) PMID:16602821
- Sorl1: (TS20, RT-PCR) PMID:27798109; (TS21, RNA in situ) PMID:9510025; 7 more
- Ptchd1: (TS23, RT-PCR) PMID:28416808; (TS21, RT-PCR) PMID:28416808
- Trpv2: (TS23, RNA in situ) PMID:21267068
- Kdm5b: (TS21, RNA in situ) PMID:14516692; (TS23, RNA in situ) PMID:14516692; 2 more
- Mims2: (TS22, RNA in situ) PMID:24165879
- Efna5: (TS22, RNA in situ) PMID:12895420; (TS22, RNA in situ) PMID:14681479; 3 more
- Smad4: (TS18, RNA in situ) PMID:21194568; (TS20, RNA in situ) PMID:21194568
- Ano1: (TS19, RNA in situ) PMID:19059364; (TS17, RNA in situ) PMID:19059364; 5 more
- Lrp1: (TS27, immunohistochemistry) PMID:23615909
- Chaf1b (chromatin assembly factor 1, subunit B): (TS22, RNA in situ) PMID:14681479
- Tspan5: (TS28, RNA in situ) PMID:11472858
- Ncor2: (TS19, RNA in situ) PMID:20059953
- Cacna2d2: (TS24, RT-PCR) PMID:20188150; (TS27, RT-PCR) PMID:20188150; 3 more
- Polr3f: (TS22, RNA in situ) PMID:14681479
- Apba2: (TS22, RNA in situ) PMID:14681479
- Pttg1ip: (TS22, RNA in situ) PMID:14681479
- Rnf2: (TS21, RNA in situ) PMID:16786585; (TS26, RNA in situ) PMID:16786585
- Atp1b1: (TS23, RNA in situ) PMID:21267068; (TS22, RNA in situ) PMID:14681479; 1 more
- Cryab: (TS19, RNA in situ) PMID:16602821
- Slc1a6: (TS19, RNA in situ) PMID:16602821
- Ryr3: (TS28, RT-PCR) PMID:8898078
- Napb: (TS23, RNA in situ) PMID:21267068
- Ywhae: (TS22, RNA in situ) PMID:14681479
- Rtl1: (TS20, immunohistochemistry) PMID:33484574
- mt-Atp6: (TS22, RNA in situ) PMID:14681479; (TS23, RNA in situ) PMID:21213027
- Ctsd: (TS19, RNA in situ) PMID:16602821
- Abcf2: (TS22, RNA in situ) PMID:14681479
- Mirlet7a-2: (TS24, RT-PCR) PMID:21718763; (TS27, RT-PCR) PMID:21718763; 2 more
- Tomm70a: (TS22, RNA in situ) PMID:14681479
- Hmox2: (TS22, RNA in situ) PMID:14681479
- Elmo3: (TS19, RNA in situ) PMID:16602821
- Hs3st2: (TS22, RNA in situ) PMID:14681479
- Degs1: (TS22, RNA in situ) PMID:14681479
- Trim35: (TS17, RNA in situ) PMID:15618518
- Luc7l3: (TS19, RNA in situ) PMID:16602821
- Neurod4: (TS22, RNA in situ) PMID:14681479; (TS20, RNA in situ) PMID:34170322; 1 more
- Zic5: (TS20, RNA in situ) PMID:15736266; (TS23, RNA in situ) PMID:35377797; 4 more
- Elob: (TS19, RNA in situ) PMID:20059953
- Medag (mesenteric estrogen dependent adipogenesis): (TS19, RNA in situ) PMID:16602821
- Smpd4: (TS22, RNA in situ) PMID:14681479
- Fgfrl1 (fibroblast growth factor receptor-like 1): (TS19, RNA in situ) PMID:16602821
- Myc: (TS19, RNA in situ) PMID:16602821
- Lrig3: (TS24, RNA in situ) PMID:26651291; (TS17, RNA in situ) PMID:18848646
- Dgcr8: (TS19, RNA in situ) PMID:16602821
- Rbp1 (retinol binding protein 1, cellular): (TS20, immunohistochemistry) PMID:11060228; (TS27, RNA in situ) PMID:14651920; 5 more
- Tpbg: (TS22, immunohistochemistry) PMID:15977177
- Vwa8: (TS28, RT-PCR) PMID:29660410
- Plk2: (TS22, RNA in situ) PMID:14681479
- Cntn3: (TS22, RNA in situ) PMID:14681479
- Lynx1 (Ly6/neurotoxin 1): (TS22, RNA in situ) PMID:14681479; (TS19, RNA in situ) PMID:16602821
- Nsmf: (TS19, RNA in situ) PMID:16602821; (TS22, RNA in situ) PMID:15018815
- Cxcr5: (TS19, RNA in situ) PMID:16602821
- Mir29b-1: (TS24, RT-PCR) PMID:21718763; (TS27, RT-PCR) PMID:21718763; 1 more
- Sox2: (TS18, western) PMID:26094033; (TS19, RNA in situ) PMID:20059953; 16 more
- Has2: (TS22, RNA in situ) PMID:14681479
- Thnsl1: (TS19, RNA in situ) PMID:16602821
- App: (TS21, immunohistochemistry) PMID:8207383; (TS22, RNA in situ) PMID:14681479; 1 more
- Inppl1: (TS22, RNA in situ) PMID:14681479
- Gfap: (TS16, RT-PCR) PMID:34746147; (TS28, immunohistochemistry) PMID:25883935; 23 more
- Cln3: (TS19, RNA in situ) PMID:16602821
- Acsl1: (TS22, RNA in situ) PMID:14681479
- Id2: (TS24, RNA in situ) PMID:7637581; (TS19, RNA in situ) PMID:8989524; 5 more
- Sephs2: (TS22, RNA in situ) PMID:14681479
- Hoxc5: (TS19, RNA in situ) PMID:16602821
- Commd1: (TS17, RNA in situ) PMID:17371845
- Ehmt2: (TS22, RNA in situ) PMID:14681479
- Gpr26: (TS20, RT-PCR) PMID:27798109; (TS26, RT-PCR) PMID:27798109; 1 more
- Slc26a7: (TS22, RNA in situ) PMID:14681479
- Smad6: (TS19, RNA in situ) PMID:16602821
- Ap2b1: (TS22, RNA in situ) PMID:14681479; (TS19, RNA in situ) PMID:16602821
- St3gal1: (TS22, RNA in situ) PMID:14681479
- Psat1: (TS22, RNA in situ) PMID:14681479
- Stx3: (TS19, RNA in situ) PMID:16602821
- Pde4b: (TS22, RNA in situ) PMID:14681479
- Grik2: (TS21, RNA in situ) PMID:15328020; (TS23, RNA in situ) PMID:21267068
- Cdc6: (TS19, RNA in situ) PMID:16602821; (TS16, RT-PCR) PMID:34746147
- Septin3: (TS19, RNA in situ) PMID:16602821
- Ip6k1: (TS22, RNA in situ) PMID:14681479
- Tuba1a: (TS24, RNA in situ) PMID:17584854
- Cox10: (TS22, RNA in situ) PMID:14681479
- Kmt2d: (TS22, RNA in situ) PMID:14681479
- Fam234b: (TS19, RNA in situ) PMID:16602821
- Dll1: (TS20, RNA in situ) PMID:9876181; (TS22, RNA in situ) PMID:14681479; 4 more
- Ubr4: (TS22, RNA in situ) PMID:14681479
- Pot1b: (TS16, RT-PCR) PMID:28437249
- Atp2b2: (TS21, RNA in situ) PMID:10434059; (TS22, RNA in situ) PMID:14681479
- Sod1: (TS22, RNA in situ) PMID:17786570; (TS22, RNA in situ) PMID:14681479; 2 more
- Cxcl14: (TS17, western) PMID:38338930; (TS17, RT-PCR) PMID:38338930; 1 more
- Septin5: (TS22, RNA in situ) PMID:14681479; (TS19, RNA in situ) PMID:10940632
- Mcm5: (TS22, RNA in situ) PMID:14681479; (TS17, RNA in situ) PMID:20059953; 2 more
- Wwox: (TS24, immunohistochemistry) PMID:15026124; (TS20, immunohistochemistry) PMID:15026124; 3 more
- Fth1: (TS19, RNA in situ) PMID:16602821; (TS22, RNA in situ) PMID:14681479
- Pcp2 (Purkinje cell protein 2 (L7)): (TS19, RNA in situ) PMID:16602821
- Tgds: (TS22, RNA in situ) PMID:14681479
- Nfil3: (TS24, RT-PCR) PMID:15142957; (TS19, RNA in situ) PMID:16602821
- Foxa1: (TS28, immunohistochemistry) PMID:15567715; (TS19, RNA in situ) PMID:16602821
- Cdca7: (TS22, RNA in situ) PMID:14681479
- Kcnip4 (Kv channel interacting protein 4): (TS28, RNA in situ) PMID:16112838
- Calm1: (TS22, RNA in situ) PMID:14681479; (TS19, RNA in situ) PMID:16602821
- Elk1: (TS22, RNA in situ) PMID:14681479
- Ier2: (TS24, RT-PCR) PMID:15142957
- Dusp14: (TS19, RNA in situ) PMID:16602821; (TS22, RNA in situ) PMID:14681479
- Phf6: (TS18, western) PMID:23791194; (TS20, RNA in situ) PMID:17698420; 1 more
- Tm7sf2: (TS22, RNA in situ) PMID:14681479
- Uchl1: (TS28, knock-in reporter); (TS19, RNA in situ) PMID:16602821; 1 more
- Ms4a3: (TS22, immunohistochemistry) PMID:15704002; (TS23, immunohistochemistry) PMID:15704002
- Lrp6 (low density lipoprotein receptor-related protein 6): (TS22, RNA in situ) PMID:14681479
- Gnao1: (TS22, RNA in situ) PMID:14681479
- Cdc42ep1: (TS19, RNA in situ) PMID:16602821
- Rasgrf1: (TS22, RNA in situ) PMID:14681479; (TS19, RNA in situ) PMID:16602821
- Cfap410: (TS22, RNA in situ) PMID:14681479; (TS28, RT-PCR) PMID:40933646; 2 more
- Ldha (lactate dehydrogenase A): (TS22, RNA in situ) PMID:14681479
- Vma22: (TS24, RT-PCR) PMID:16378758
- Cox6b2: (TS22, RNA in situ) PMID:14681479
- Polr2g: (TS22, RNA in situ) PMID:14681479
- Camk1d: (TS21, RNA in situ) PMID:17056143
- Ca10: (TS28, immunohistochemistry) PMID:12531530; (TS22, RNA in situ) PMID:14681479
- Rorb: (TS20, RNA in situ) PMID:34170322; (TS19, RNA in situ) PMID:16602821; 1 more
- Dusp11: (TS19, RNA in situ) PMID:16602821
- Fktn: (TS19, RNA in situ) PMID:16602821
- Dck: (TS22, RNA in situ) PMID:14681479
- Hsd17b10: (TS22, RNA in situ) PMID:14681479
- Agap1: (TS19, RNA in situ) PMID:16602821
- Eif2s3x: (TS25, RT-PCR) PMID:17873295
- Lama3: (TS21, RNA in situ) PMID:7665604
- Adra2a: (TS19, RNA in situ) PMID:16602821
- Glo1: (TS19, RNA in situ) PMID:16602821
- Pgf: (TS24, immunohistochemistry) PMID:26646502; (TS20, immunohistochemistry) PMID:26646502
- Bhlhe41 (basic helix-loop-helix family, member e41): (TS15, RNA in situ) PMID:12175508
- BC031181: (TS19, RNA in situ) PMID:16602821
- Adgre5: (TS28, knock-in reporter)
- Dlx6: (TS19, immunohistochemistry) PMID:11003836; (TS21, immunohistochemistry) PMID:11782417; 6 more
- Rars2: (TS22, RNA in situ) PMID:14681479
- Sorcs1: (TS21, RNA in situ) PMID:11201086; (TS20, RNA in situ) PMID:24715575; 1 more
- Agl (amylo-1,6-glucosidase, 4-alpha-glucanotransferase): (TS22, RNA in situ) PMID:14681479
- Aprt: (TS22, RNA in situ) PMID:14681479
- Septin4: (TS19, RNA in situ) PMID:16602821
- Hmgb1: (TS26, immunohistochemistry) PMID:12609598; (TS17, RNA in situ) PMID:8180479; 1 more
- Tusc3 (tumor suppressor candidate 3): (TS22, RNA in situ) PMID:14681479
- H2ax: (TS24, immunohistochemistry) PMID:24483844
- Neurod6 (neurogenic differentiation 6): (TS26, RNA in situ) PMID:7744035; (TS28, northern) PMID:7744035; 7 more
- Ccnf (cyclin F): (TS16, RT-PCR) PMID:34746147
- Tardbp: (TS20, RNA in situ) PMID:21194568
- Tnmd: (TS27, northern) PMID:11357195
- Bclaf3: (TS19, RNA in situ) PMID:16602821
- Shh: (TS20, RNA in situ) PMID:20436479; (TS20, RNA in situ) PMID:10625551; 32 more
- Slc6a11: (TS28, knock-in reporter)
- Foxm1: (TS19, RNA in situ) PMID:16602821; (TS22, RNA in situ) PMID:14681479; 1 more
- Ldhb: (TS22, RNA in situ) PMID:14681479
- Rnaset2b: (TS22, RNA in situ) PMID:14681479
- Syt5: (TS22, RNA in situ) PMID:14681479
- Itsn1: (TS22, RNA in situ) PMID:14681479
- Gsta2: (TS22, RNA in situ) PMID:14681479
- Eps8: (TS22, RNA in situ) PMID:34321999; (TS19, RNA in situ) PMID:16602821
- Dap3: (TS19, RNA in situ) PMID:16602821
- Rybp: (TS17, immunohistochemistry) PMID:16055728; (TS19, immunohistochemistry) PMID:16055728
- Smarcad1: (TS20, RNA in situ) PMID:1489724; (TS23, knock-in reporter) PMID:1489724; 6 more
- Mirlet7d: (TS19, RNA in situ) PMID:31653921; (TS19, RT-PCR) PMID:31653921; 1 more
- Ndufb10 (NADH:ubiquinone oxidoreductase subunit B10): (TS22, RNA in situ) PMID:14681479
- Rad17: (TS16, RT-PCR) PMID:34746147
- Ppm1g: (TS28, knock-in reporter); (TS28, RT-PCR); 1 more
- Ext1: (TS22, RNA in situ) PMID:14681479
- Mcph1: (TS21, RNA in situ) PMID:21947081
- Gm29260: (TS20, RNA in situ) PMID:34170322
- Insl5: (TS28, RT-PCR)
- Avpr1a: (TS28, RT-PCR); (TS19, RNA in situ) PMID:16602821
- Cul5: (TS19, knock-in reporter) PMID:30269386; (TS15, knock-in reporter) PMID:30269386
- Gss: (TS22, RNA in situ) PMID:14681479
- Ric8a: (TS28, knock-in reporter) PMID:12971991
- Dhx57: (TS19, RNA in situ) PMID:16602821
- Gbx2 (gastrulation brain homeobox 2): (TS21, RNA in situ) PMID:30377227; (TS21, RNA in situ) PMID:27847324; 9 more
- Capn7: (TS28, knock-in reporter)
- Ntng2: (TS20, RNA in situ) PMID:11804778
- Ulk2: (TS22, RNA in situ) PMID:14681479
- Egf: (TS20, RNA in situ) PMID:12878679
- Cdh11: (TS22, RNA in situ) PMID:14681479; (TS19, RNA in situ) PMID:16602821
- Six6: (TS19, RNA in situ) PMID:21525287
- Tenm2 (teneurin transmembrane protein 2): (TS22, RNA in situ) PMID:14681479; (TS20, RNA in situ) PMID:12915301
- Hdac8: (TS19, RNA in situ) PMID:20979029; (TS16, RNA in situ) PMID:20979029
- Zfp358: (TS22, RNA in situ) PMID:14681479
- Nr4a2: (TS22, RNA in situ) PMID:14681479; (TS19, RNA in situ) PMID:20059953; 5 more
- Caln1: (TS19, RNA in situ) PMID:16602821
- Plcl1: (TS22, RNA in situ) PMID:14681479
- Prkar1b: (TS22, RNA in situ) PMID:14681479; (TS19, RNA in situ) PMID:16602821
- Rdh10: (TS22, RT-PCR) PMID:18399539
- Ddx3x: (TS22, RNA in situ) PMID:14681479
- Cep164: (TS27, knock-in reporter) PMID:31990917; (TS28, knock-in reporter) PMID:31990917
- Comt (catechol-O-methyltransferase): (TS22, RNA in situ) PMID:14681479; (TS19, RNA in situ) PMID:16602821
- Sema4b: (TS19, RNA in situ) PMID:16602821; (TS20, RNA in situ) PMID:8812066
- Irx2: (TS22, RNA in situ) PMID:14681479
- Slc8a1: (TS22, RNA in situ) PMID:14681479; (TS24, RT-PCR) PMID:15142957; 1 more
- Cfdp1: (TS19, RNA in situ) PMID:16602821
- Nrarp: (TS19, RNA in situ) PMID:20059953; (TS17, RNA in situ) PMID:20059953
- Sgo2a: (TS22, RNA in situ) PMID:14681479
- St8sia2: (TS16, RNA in situ) PMID:9499389; (TS19, RNA in situ) PMID:16602821
- Calm2: (TS22, RNA in situ) PMID:14681479; (TS22, RNA in situ) PMID:24165879
- Pou3f4: (TS22, RNA in situ) PMID:14681479; (TS17, RNA in situ) PMID:15618518; 2 more
- Tceanc2 (transcription elongation factor A (SII) N-terminal and central domain containing 2): (TS19, RNA in situ) PMID:16602821
- Cyp4f14: (TS22, RNA in situ) PMID:14681479
- Cox5b-ps: (TS22, RNA in situ) PMID:14681479
- Bin1: (TS19, RNA in situ) PMID:16602821
- Cnn2: (TS19, RNA in situ) PMID:16602821
- Dpyd: (TS22, RNA in situ) PMID:14681479
- Llgl1: (TS20, RNA in situ) PMID:8103190; (TS22, RNA in situ) PMID:14681479
- Zeb2: (TS17, RNA in situ) PMID:16957952; (TS22, RNA in situ) PMID:14681479; 4 more
- Ppcdc (phosphopantothenoylcysteine decarboxylase): (TS22, RNA in situ) PMID:14681479
- Cbln2: (TS19, RNA in situ) PMID:16602821
- Lhx4: (TS22, RNA in situ) PMID:14681479
- Mis18a: (TS22, RNA in situ) PMID:14681479
- Hes1: (TS15, RNA in situ) PMID:8892234; (TS22, RT-PCR) PMID:11937492; 5 more
- Sulf1: (TS22, RNA in situ) PMID:20503373; (TS15, RNA in situ) PMID:18213582; 5 more
- Six4: (TS20, RNA in situ) PMID:21978088
- Celf4: (TS20, RNA in situ) PMID:34170322
- Tnk2: (TS22, RNA in situ) PMID:16750431; (TS20, RNA in situ) PMID:16750431; 3 more
- Me2: (TS22, RNA in situ) PMID:14681479
- Rbfox3: (TS22, immunohistochemistry) PMID:15977177; (TS25, immunohistochemistry) PMID:1483388; 4 more
- Dio3: (TS22, RNA in situ) PMID:14681479
- Adh7: (TS21, RNA in situ) PMID:16047160; (TS28, RNA in situ) PMID:16047160
- Jund (jun D proto-oncogene, AP-1 transcription factor subunit): (TS22, RNA in situ) PMID:14681479; (TS24, RNA in situ) PMID:7700631
- Polg: (TS21, RT-PCR) PMID:21368052
- Nr2f1: (TS22, RNA in situ) PMID:7708064; (TS21, immunohistochemistry) PMID:40204944; 12 more
- Hs3st6: (TS22, RNA in situ) PMID:14681479
- Foxn1: (TS19, RNA in situ) PMID:16602821
- Pdpk1: (TS19, RNA in situ) PMID:16602821
- Pcdha: (TS22, RNA in situ) PMID:14681479
- Ppm1l: (TS19, knock-in reporter) PMID:27680501
- Th: (TS19, RNA in situ) PMID:16602821; (TS23, RNA in situ) PMID:35377797; 4 more
- Mars1: (TS22, RNA in situ) PMID:14681479
- Cdh8: (TS27, RNA in situ) PMID:15905963; (TS22, RNA in situ) PMID:14681479; 3 more
- Mir9-2hg: (TS15, RT-PCR) PMID:21368052; (TS21, RT-PCR) PMID:21368052; 7 more
- Mapkapk2: (TS28, knock-in reporter)
- Srgap3: (TS21, RNA in situ) PMID:19137586; (TS19, RNA in situ) PMID:16602821; 3 more
- Cd200r1: (TS19, RNA in situ) PMID:16602821
- Efnb1: (TS17, western) PMID:11306625; (TS19, immunohistochemistry) PMID:11306625; 21 more
- Sdha (succinate dehydrogenase complex, subunit A, flavoprotein (Fp)): (TS22, RNA in situ) PMID:14681479
- H3f3b: (TS28, RT-PCR) PMID:26159997
- Nanos2: (TS18, RT-PCR) PMID:26609159
- Acvr2b: (TS19, RNA in situ) PMID:16602821; (TS20, RNA in situ) PMID:7821227
- Sema3f: (TS26, RNA in situ) PMID:20006658; (TS20, RNA in situ) PMID:18434520; 4 more
- Adarb1: (TS19, RNA in situ) PMID:16602821
- Cacng8: (TS19, RNA in situ) PMID:16602821
- Dlx1as: (TS20, RNA in situ) PMID:9415433
- Mir129-2: (TS27, RT-PCR) PMID:21718763; (TS24, RT-PCR) PMID:21718763; 2 more
- Zfp536: (TS17, RNA in situ) PMID:19398580; (TS20, RT-PCR) PMID:27798109; 3 more
- Slc39a1: (TS22, RNA in situ) PMID:14681479
- Rfng: (TS15, RNA in situ) PMID:10675782; (TS17, RNA in situ) PMID:10675782
- Man2b1: (TS22, RNA in situ) PMID:14681479
- Drg1: (TS22, RNA in situ) PMID:14681479
- Arhgef2: (TS19, western) PMID:19448628; (TS18, RNA in situ) PMID:28453519; 1 more
- Npy: (TS21, immunohistochemistry) PMID:19177517; (TS24, RT-PCR) PMID:15142957; 2 more
- Slc17a5: (TS19, immunohistochemistry) PMID:16023578
- Nras: (TS19, RNA in situ) PMID:16602821; (TS19, RT-PCR) PMID:28117393
- Paf1: (TS18, western) PMID:23791194
- Hsd3b8: (TS22, RNA in situ) PMID:14681479
- Svop: (TS28, RT-PCR) PMID:19013223; (TS22, RNA in situ) PMID:14681479
- Plag1: (TS15, RNA in situ) PMID:16193498; (TS17, RNA in situ) PMID:16193498
- Cdc14a: (TS22, RNA in situ) PMID:14681479
- Marcksl1: (TS19, RNA in situ) PMID:16602821; (TS22, RNA in situ) PMID:14681479
- Terf2ip: (TS16, RT-PCR) PMID:28437249
- Nanog (Nanog homeobox): (TS28, RT-PCR) PMID:20646110
- Foxb1: (TS22, RNA in situ) PMID:14681479
- Syp: (TS19, RNA in situ) PMID:16602821
- Arx: (TS24, RNA in situ) PMID:15682394; (TS17, RNA in situ) PMID:15682394; 19 more
- Ldb3: (TS22, RNA in situ) PMID:14681479
- Cnr2: (TS19, RNA in situ) PMID:16602821
- Hprt1: (TS19, RNA in situ) PMID:16602821; (TS22, RNA in situ) PMID:14681479
- Tox (thymocyte selection-associated high mobility group box): (TS18, RNA in situ) PMID:15618518; (TS17, RNA in situ) PMID:15618518; 1 more
- Dhx15: (TS17, immunohistochemistry) PMID:34654883
- Pnliprp1: (TS22, RNA in situ) PMID:14681479
- Gphn: (TS19, RNA in situ) PMID:16602821
- Ces2g: (TS22, RNA in situ) PMID:14681479
- Slc9a1: (TS22, RNA in situ) PMID:14681479
- Nfe2l2: (TS23, RNA in situ) PMID:8943040; (TS22, RNA in situ) PMID:14681479
- Ifrd1: (TS20, RNA in situ) PMID:9722946; (TS25, RNA in situ) PMID:9722946
- Bak1: (TS21, RNase protection) PMID:10618441; (TS15, RNA in situ) PMID:29775594; 4 more
- Pck2: (TS22, RNA in situ) PMID:14681479
- Cdk5rap2: (TS19, RNA in situ) PMID:16602821
- 9330169B04Rik: (TS23, RNA in situ) PMID:21267068
- Negr1: (TS21, RNA in situ) PMID:15328020; (TS24, RT-PCR) PMID:15142957; 1 more
- Vim: (TS16, immunohistochemistry) PMID:18231966; (TS18, immunohistochemistry) PMID:18231966; 9 more
- Celsr3: (TS25, RNA in situ) PMID:16487141; (TS23, RNA in situ) PMID:21267068; 2 more
- Zdhhc2: (TS28, RNA in situ) PMID:21862448
- Rnf113a1: (TS17, RT-PCR) PMID:35429390; (TS17, western) PMID:35429390
- F2rl1: (TS19, RNA in situ) PMID:16602821
- Srpk1: (TS22, RNA in situ) PMID:14681479
- Acadm: (TS19, RNA in situ) PMID:16602821; (TS22, RNA in situ) PMID:14681479
- Vps72: (TS19, RNA in situ) PMID:16602821
- Disc1: (TS22, RNA in situ) PMID:14960334; (TS24, RNA in situ) PMID:14960334; 2 more
- Map2k3: (TS22, RNA in situ) PMID:14681479
- Lrrn3: (TS17, RNA in situ) PMID:18848646; (TS19, RNA in situ) PMID:16602821
- Sox3: (TS22, immunohistochemistry) PMID:23665444; (TS22, RNA in situ) PMID:14681479; 1 more
- Smn1: (TS22, RNA in situ) PMID:19642194; (TS22, immunohistochemistry) PMID:19642194
- C130051G18Rik: (TS19, RNA in situ) PMID:16602821
- Cry2: (TS22, RNA in situ) PMID:14681479
- Rab23: (TS19, RNA in situ) PMID:16602821
- Ndn: (TS23, immunohistochemistry) PMID:10965153; (TS22, RNA in situ) PMID:14681479; 9 more
- Pygo2: (TS20, RNA in situ) PMID:15234002
- Papola: (TS22, RNA in situ) PMID:14681479
- Fam171b: (TS19, RNA in situ) PMID:16602821
- Atp5f1d: (TS22, RNA in situ) PMID:14681479
- Tgs1: (TS24, immunohistochemistry) PMID:22982455
- Ly6k: (TS19, RNA in situ) PMID:16602821
- Chek2: (TS16, RT-PCR) PMID:34746147
- Elp1: (TS22, immunohistochemistry) PMID:19185337
- Coasy: (TS22, RNA in situ) PMID:14681479
- Ckm: (TS22, RNA in situ) PMID:14681479
- E2f6: (TS20, RNA in situ) PMID:21194568; (TS16, RT-PCR) PMID:34746147; 1 more
- Pnpo: (TS22, RNA in situ) PMID:14681479
- Pts: (TS22, RNA in situ) PMID:14681479
- Hmx3 (H6 homeobox 3): (TS17, RNA in situ) PMID:11091080
- Gabra3 (gamma-aminobutyric acid type A receptor subunit alpha 3): (TS28, knock-in reporter); (TS28, RT-PCR)
- B4galt6 (UDP-Gal:betaGlcNAc beta 1,4-galactosyltransferase, polypeptide 6): (TS22, RNA in situ) PMID:14681479
- Gsk3b: (TS19, RNA in situ) PMID:16602821; (TS28, knock-in reporter)
- Pald1: (TS28, knock-in reporter) PMID:22354871
- Sema4d: (TS19, RNA in situ) PMID:16602821
- Pnrc1: (TS22, RNA in situ) PMID:14681479
- Dpf2: (TS19, RNA in situ) PMID:16602821; (TS22, RNA in situ) PMID:14681479
- Slc35h1: (TS19, RNA in situ) PMID:16602821
- Ajuba (ajuba LIM protein): (TS21, RT-PCR) PMID:23863479
- Jph4: (TS19, RNA in situ) PMID:16602821; (TS23, RNA in situ) PMID:21267068
- Ugt2b34: (TS22, RNA in situ) PMID:14681479
- Cflar: (TS19, RNA in situ) PMID:16602821
- Fgf11: (TS19, RNA in situ) PMID:16602821; (TS22, RNA in situ) PMID:16123981; 1 more
- Ccn3: (TS19, RNA in situ) PMID:16602821
- Dmrta2: (TS19, RNA in situ) PMID:22923088; (TS21, RNA in situ) PMID:22923088; 8 more
- Edf1: (TS19, RNA in situ) PMID:16602821
- Esrrg: (TS28, knock-in reporter); (TS20, RNA in situ) PMID:10631096
- Nudt21: (TS19, RNA in situ) PMID:16602821; (TS22, RNA in situ) PMID:14681479
- Eif4g3: (TS27, RNA in situ) PMID:14651920; (TS21, RNA in situ) PMID:14651920; 2 more
- Prkaa1: (TS22, western) PMID:37113766
- Ncan: (TS23, RNA in situ) PMID:21267068
- Ftcd (formiminotransferase cyclodeaminase): (TS22, RNA in situ) PMID:14681479
- Psmg1 (proteasome (prosome, macropain) assembly chaperone 1): (TS19, RNA in situ) PMID:16602821
- Adsl: (TS22, RNA in situ) PMID:14681479
- Fzd7 (frizzled class receptor 7): (TS19, RNA in situ) PMID:18364260; (TS17, RNA in situ) PMID:17582687; 3 more
- Zfp710: (TS15, RNA in situ) PMID:20059953; (TS19, RNA in situ) PMID:20059953; 1 more
- Lpar4: (TS20, RT-PCR) PMID:20505096
- Pde10a: (TS22, RNA in situ) PMID:14681479; (TS23, RNA in situ) PMID:21267068
- Sema4f: (TS22, RNA in situ) PMID:21945643; (TS24, immunohistochemistry) PMID:21945643; 3 more
- Ss18l1: (TS19, immunohistochemistry) PMID:35905187
- Dnm2: (TS19, RNA in situ) PMID:16602821
- Ptpra: (TS19, immunohistochemistry) PMID:8887319; (TS17, immunohistochemistry) PMID:8887319; 2 more
- Sirt1: (TS19, RNA in situ) PMID:16602821; (TS17, immunohistochemistry) PMID:14706864; 1 more
- Slc41a3: (TS22, RNA in situ) PMID:14681479
- Pde5a: (TS22, RNA in situ) PMID:14681479
- Iars1: (TS22, RNA in situ) PMID:14681479
- Gpx1: (TS20, RNA in situ) PMID:15789223; (TS17, RNA in situ) PMID:15789223; 6 more
- Adam21: (TS28, immunohistochemistry) PMID:18366138
- Cbx1: (TS28, northern); (TS22, RNA in situ) PMID:14681479
- Sstr1: (TS19, RNA in situ) PMID:16602821; (TS28, knock-in reporter)
- Ccna2: (TS22, RNA in situ) PMID:14681479; (TS19, RNA in situ) PMID:16602821; 1 more
- Mapk9: (TS18, western) PMID:33277610; (TS24, western) PMID:12223406
- Snrpn: (TS23, RNA in situ) PMID:21267068
- Rttn: (TS15, knock-in reporter) PMID:11900971
- Dnmt3a: (TS19, RNA in situ) PMID:16602821
- Bcl2l1: (TS25, RNase protection) PMID:10618441; (TS18, RNase protection) PMID:10618441; 4 more
- Bmi1: (TS22, RNA in situ) PMID:14681479; (TS19, RNA in situ) PMID:16602821
- Mbd2: (TS19, RNA in situ) PMID:16602821
- Sema7a: (TS24, RT-PCR) PMID:15142957; (TS22, RNA in situ) PMID:14681479
- Acp1: (TS19, RNA in situ) PMID:16602821; (TS22, RNA in situ) PMID:14681479
- Ptbp2 (polypyrimidine tract binding protein 2): (TS22, RNA in situ) PMID:14681479; (TS21, RNA in situ) PMID:15328020
- Cd38: (TS22, RNA in situ) PMID:14681479
- Paox: (TS19, RNA in situ) PMID:16602821
- Chrm2: (TS19, RNA in situ) PMID:16602821
- Slc7a4: (TS22, RNA in situ) PMID:14681479
- Has3: (TS22, RNA in situ) PMID:14681479
- Atp6v1g1: (TS22, RNA in situ) PMID:14681479
- Rabggtb: (TS19, RNA in situ) PMID:7544156
- Mlst8: (TS19, RNA in situ) PMID:16602821
- Slc16a2 (solute carrier family 16 (monocarboxylic acid transporters), member 2): (TS17, RNA in situ) PMID:21924257
- Osbpl1a (oxysterol binding protein-like 1A): (TS24, RT-PCR) PMID:15142957; (TS19, RNA in situ) PMID:16602821
- Mgll: (TS22, RNA in situ) PMID:14681479
- Ldb1: (TS19, RNA in situ) PMID:16602821; (TS23, RNA in situ) PMID:11165475; 1 more
- Map3k7: (TS21, immunohistochemistry) PMID:12711537; (TS18, immunohistochemistry) PMID:12711537
- Sema3a (sema domain, immunoglobulin domain (Ig), short basic domain, secreted, (semaphorin) 3A): (TS19, RNA in situ) PMID:16602821; (TS22, RNA in situ) PMID:14681479; 3 more
- Stat5a: (TS19, RNA in situ) PMID:16602821
- Cox7b: (TS22, RNA in situ) PMID:14681479
- Ptprz1: (TS19, RNA in situ) PMID:16602821; (TS20, immunohistochemistry) PMID:10861539
- Exosc6: (TS19, RNA in situ) PMID:16602821
- Islr2: (TS22, RNA in situ) PMID:14681479; (TS17, RNA in situ) PMID:18848646; 1 more
- Uqcrb: (TS22, RNA in situ) PMID:14681479
- Cetn3: (TS24, RT-PCR) PMID:15142957
- Bmper: (TS17, RNA in situ) PMID:14516682; (TS15, RNA in situ) PMID:12897139
- Cdkn2b: (TS19, RNA in situ) PMID:16602821; (TS16, RT-PCR) PMID:34746147
- Dlx6os1: (TS20, RNA in situ) PMID:15376329; (TS22, RT-PCR) PMID:15376329; 1 more
- Cpe: (TS25, RNA in situ) PMID:14651920; (TS19, RNA in situ) PMID:27709799; 6 more
- Fzd9: (TS19, RNA in situ) PMID:18364260; (TS19, RNA in situ) PMID:10198163; 10 more
- Plk1: (TS22, RNA in situ) PMID:14681479; (TS16, RT-PCR) PMID:34746147
- Dusp7: (TS22, RNA in situ) PMID:14681479
- Slc1a1: (TS19, RNA in situ) PMID:16602821; (TS22, RNA in situ) PMID:14681479
- Stau1: (TS19, RNA in situ) PMID:16602821; (TS18, western) PMID:34678304
- Crh: (TS19, RNA in situ) PMID:16602821
- Tmem14c: (TS23, RNA in situ) PMID:21267068
- Frzb: (TS22, RNA in situ) PMID:14681479; (TS22, RNA in situ) PMID:11335128; 3 more
- Csf1r: (TS19, RNA in situ) PMID:16602821; (TS28, RT-PCR) PMID:20504948
- Ecscr: (TS28, northern) PMID:19416853; (TS28, RT-PCR) PMID:19416853
- Pxdn: (TS17, RNA in situ) PMID:18848646

Identifier: EMAPA:16910
Parent terms: part of future forebrain; part of forebrain
Child terms with annotated genes: telencephalic vesicle (11); telencephalon floor plate (5); telencephalon lateral wall (3087); telencephalon roof plate (11); telencephalon mantle layer (800); telencephalon marginal layer (162); telencephalon ventricular layer (3087); lateral ventricle (451); cerebral cortex (7302); choroid invagination (434); corpus striatum (3260); telencephalon meninges (180); olfactory lobe (5178); temporal lobe (43); allocortex (4973); ganglionic eminence (1876); basal ganglia (2865); telencephalon septum (1389); hippocampus (4804); basal forebrain (548); hippocampal formation (4970); dentate gyrus primordium (21); prospective hippocampal fissure (3); telencephalon subventricular zone (1279); cerebral hemisphere (7315); cortical hem (101); rostral migratory stream (105); pallium (5258); subpallium (42); cortical antihem (13); telencephalon vascular element (33)
